Gene set: glomerular filtration
Species: Homo sapiens
Database: Harmonizome dataset GO Biological Process Annotations 2025
Description: The process in which plasma is filtered through the glomerular membrane which consists of capillary endothelial cells, the basement membrane, and epithelial cells. The glomerular filtrate is the same as plasma except it has no significant amount of protein. (Gene Ontology, GO_0003094)
Link: http://amigo.geneontology.org/amigo/term/GO:0003094
Set type: biological process
Association: gene-biological process associations from curated gene annotations
Measurement: association by literature curation

Genes (11):
CD34 JCHAIN KIRREL1 MCAM MYO1E NPHS2 SULF1 SULF2 TBC1D8B TMEM63C XPNPEP3
